Organism: Sus scrofa
Source: Gene Ontology annotations
Aspect: biological process
Evidence codes: IBA biological aspect of ancestor; IEA electronic annotation

Genes annotated directly (1):
- GNPTAB (N-acetylglucosamine-1-phosphate transferase subunits alpha and beta): involved in, IBA; IEA

GO term: N-glycan processing to lysosome
The modification of high-mannose N-glycans by UDP-N-acetylglucosamine-lysosomal-enzyme N-acetylglucosaminephosphotransferase and the subsequent removal of the N-acetylglucosamine residues yielding mannose-6-P that occurs in the ER-Golgi apparatus to N-glycans destined for the lysosome.
Identifier: GO:0016256
Parent terms: is a N-glycan processing; part of protein targeting to lysosome
